cytokine activity (GO:0005125)
Homo sapiens, miEAA, GO Annotations indirect mature

microRNAs (1065):
hsa-let-7a-2-3p, hsa-let-7a-5p, hsa-let-7b-5p, hsa-let-7c-3p, hsa-let-7c-5p, hsa-let-7d-5p, hsa-let-7e-5p, hsa-let-7f-5p, hsa-let-7g-3p, hsa-let-7g-5p, hsa-let-7i-5p, hsa-miR-1-3p, hsa-miR-1-5p, hsa-miR-100-5p, hsa-miR-101-3p, hsa-miR-101-5p, hsa-miR-103a-2-5p, hsa-miR-103a-3p, hsa-miR-103b, hsa-miR-106a-3p, hsa-miR-106a-5p, hsa-miR-106b-3p, hsa-miR-106b-5p, hsa-miR-107, hsa-miR-10a-5p,
hsa-miR-10b-5p, hsa-miR-1179, hsa-miR-1183, hsa-miR-1193, hsa-miR-1200, hsa-miR-1202, hsa-miR-1206, hsa-miR-1207-3p, hsa-miR-1207-5p, hsa-miR-122-3p, hsa-miR-122-5p, hsa-miR-1225-3p, hsa-miR-1226-3p, hsa-miR-1227-3p, hsa-miR-1228-3p, hsa-miR-1228-5p, hsa-miR-1231, hsa-miR-1233-3p, hsa-miR-1236-3p, hsa-miR-1237-3p, hsa-miR-1238-3p, hsa-miR-124-3p, hsa-miR-1247-3p, hsa-miR-1248, hsa-miR-1249-5p,
hsa-miR-1252-3p, hsa-miR-1253, hsa-miR-1255b-2-3p, hsa-miR-1256, hsa-miR-125a-3p, hsa-miR-125a-5p, hsa-miR-125b-5p, hsa-miR-126-3p, hsa-miR-126-5p, hsa-miR-1266-3p, hsa-miR-1266-5p, hsa-miR-1273h-5p, hsa-miR-1275, hsa-miR-1276, hsa-miR-1277-5p, hsa-miR-1279, hsa-miR-128-1-5p, hsa-miR-128-3p, hsa-miR-1281, hsa-miR-1284, hsa-miR-1285-3p, hsa-miR-1286, hsa-miR-1288-5p, hsa-miR-1289, hsa-miR-129-1-3p,
hsa-miR-129-2-3p, hsa-miR-129-5p, hsa-miR-1292-5p, hsa-miR-1293, hsa-miR-1294, hsa-miR-1298-5p, hsa-miR-1301-3p, hsa-miR-1304-3p, hsa-miR-1305, hsa-miR-1306-5p, hsa-miR-1307-3p, hsa-miR-130a-3p, hsa-miR-130b-3p, hsa-miR-132-3p, hsa-miR-1321, hsa-miR-1324, hsa-miR-133a-3p, hsa-miR-134-5p, hsa-miR-136-5p, hsa-miR-137-3p, hsa-miR-139-5p, hsa-miR-140-3p, hsa-miR-140-5p, hsa-miR-141-3p, hsa-miR-141-5p,
hsa-miR-142-3p, hsa-miR-142-5p, hsa-miR-143-3p, hsa-miR-143-5p, hsa-miR-144-3p, hsa-miR-145-5p, hsa-miR-1468-3p, hsa-miR-146a-5p, hsa-miR-146b-5p, hsa-miR-147a, hsa-miR-148a-3p, hsa-miR-148b-3p, hsa-miR-149-3p, hsa-miR-149-5p, hsa-miR-150-5p, hsa-miR-152-3p, hsa-miR-152-5p, hsa-miR-153-3p, hsa-miR-153-5p, hsa-miR-1539, hsa-miR-154-3p, hsa-miR-154-5p, hsa-miR-155-3p, hsa-miR-155-5p, hsa-miR-15a-5p,
hsa-miR-15b-5p, hsa-miR-16-1-3p, hsa-miR-16-5p, hsa-miR-17-3p, hsa-miR-17-5p, hsa-miR-181a-5p, hsa-miR-181b-5p, hsa-miR-181c-3p, hsa-miR-181c-5p, hsa-miR-181d-5p, hsa-miR-1827, hsa-miR-183-3p, hsa-miR-184, hsa-miR-185-5p, hsa-miR-186-3p, hsa-miR-186-5p, hsa-miR-187-3p, hsa-miR-18a-3p, hsa-miR-18a-5p, hsa-miR-18b-5p, hsa-miR-190a-3p, hsa-miR-191-3p, hsa-miR-191-5p, hsa-miR-1910-3p, hsa-miR-1911-3p,
hsa-miR-1913, hsa-miR-192-5p, hsa-miR-193a-3p, hsa-miR-193b-3p, hsa-miR-193b-5p, hsa-miR-194-3p, hsa-miR-194-5p, hsa-miR-195-3p, hsa-miR-195-5p, hsa-miR-196a-3p, hsa-miR-197-3p, hsa-miR-1972, hsa-miR-1976, hsa-miR-199a-3p, hsa-miR-199a-5p, hsa-miR-199b-3p, hsa-miR-199b-5p, hsa-miR-19a-3p, hsa-miR-19a-5p, hsa-miR-19b-1-5p, hsa-miR-19b-2-5p, hsa-miR-19b-3p, hsa-miR-200a-3p, hsa-miR-200a-5p, hsa-miR-200b-3p,
hsa-miR-200b-5p, hsa-miR-200c-3p, hsa-miR-202-3p, hsa-miR-202-5p, hsa-miR-203a-3p, hsa-miR-203b-3p, hsa-miR-204-5p, hsa-miR-205-3p, hsa-miR-205-5p, hsa-miR-206, hsa-miR-208b-5p, hsa-miR-20a-5p, hsa-miR-20b-5p, hsa-miR-21-5p, hsa-miR-211-3p, hsa-miR-211-5p, hsa-miR-2116-3p, hsa-miR-212-5p, hsa-miR-214-5p, hsa-miR-215-5p, hsa-miR-216a-3p, hsa-miR-216b-3p, hsa-miR-218-5p, hsa-miR-219a-1-3p, hsa-miR-22-3p,
hsa-miR-222-3p, hsa-miR-222-5p, hsa-miR-223-3p, hsa-miR-223-5p, hsa-miR-2276-5p, hsa-miR-2277-3p, hsa-miR-2278, hsa-miR-2355-5p, hsa-miR-23a-5p, hsa-miR-23b-5p, hsa-miR-24-3p, hsa-miR-2467-3p, hsa-miR-25-3p, hsa-miR-26a-5p, hsa-miR-26b-3p, hsa-miR-26b-5p, hsa-miR-27a-3p, hsa-miR-27a-5p, hsa-miR-27b-3p, hsa-miR-28-5p, hsa-miR-2909, hsa-miR-296-5p, hsa-miR-297, hsa-miR-299-3p, hsa-miR-299-5p,
hsa-miR-29a-3p, hsa-miR-29b-1-5p, hsa-miR-29b-2-5p, hsa-miR-29b-3p, hsa-miR-29c-3p, hsa-miR-29c-5p, hsa-miR-301a-3p, hsa-miR-301b-3p, hsa-miR-302a-3p, hsa-miR-302a-5p, hsa-miR-302b-3p, hsa-miR-302b-5p, hsa-miR-302c-3p, hsa-miR-302d-3p, hsa-miR-302d-5p, hsa-miR-302e, hsa-miR-3064-3p, hsa-miR-3065-5p, hsa-miR-30a-3p, hsa-miR-30a-5p, hsa-miR-30b-3p, hsa-miR-30b-5p, hsa-miR-30c-1-3p, hsa-miR-30c-2-3p, hsa-miR-30c-5p,
hsa-miR-30d-3p, hsa-miR-30d-5p, hsa-miR-30e-3p, hsa-miR-30e-5p, hsa-miR-31-3p, hsa-miR-3119, hsa-miR-3120-5p, hsa-miR-3121-3p, hsa-miR-3122, hsa-miR-3123, hsa-miR-3124-3p, hsa-miR-3126-5p, hsa-miR-3127-3p, hsa-miR-3129-5p, hsa-miR-3133, hsa-miR-3135b, hsa-miR-3138, hsa-miR-3143, hsa-miR-3148, hsa-miR-3150b-3p, hsa-miR-3151-5p, hsa-miR-3152-3p, hsa-miR-3153, hsa-miR-3154, hsa-miR-3156-3p,
hsa-miR-3163, hsa-miR-3165, hsa-miR-3170, hsa-miR-3174, hsa-miR-3177-5p, hsa-miR-3180-5p, hsa-miR-3181, hsa-miR-3183, hsa-miR-3187-5p, hsa-miR-3190-5p, hsa-miR-3192-5p, hsa-miR-3194-5p, hsa-miR-3198, hsa-miR-3199, hsa-miR-32-5p, hsa-miR-320a-3p, hsa-miR-320b, hsa-miR-320c, hsa-miR-320d, hsa-miR-324-3p, hsa-miR-326, hsa-miR-328-3p, hsa-miR-329-3p, hsa-miR-330-3p, hsa-miR-330-5p,
hsa-miR-335-5p, hsa-miR-337-3p, hsa-miR-338-3p, hsa-miR-33a-3p, hsa-miR-33a-5p, hsa-miR-33b-5p, hsa-miR-340-5p, hsa-miR-342-3p, hsa-miR-342-5p, hsa-miR-346, hsa-miR-34a-5p, hsa-miR-34b-3p, hsa-miR-34c-5p, hsa-miR-3529-3p, hsa-miR-3529-5p, hsa-miR-3606-3p, hsa-miR-3609, hsa-miR-361-3p, hsa-miR-361-5p, hsa-miR-3612, hsa-miR-3613-3p, hsa-miR-3614-3p, hsa-miR-3614-5p, hsa-miR-3615, hsa-miR-3616-5p,
hsa-miR-3619-3p, hsa-miR-362-3p, hsa-miR-362-5p, hsa-miR-363-3p, hsa-miR-363-5p, hsa-miR-3646, hsa-miR-3655, hsa-miR-3658, hsa-miR-365a-3p, hsa-miR-365a-5p, hsa-miR-365b-5p, hsa-miR-3660, hsa-miR-3661, hsa-miR-3662, hsa-miR-3665, hsa-miR-3666, hsa-miR-3667-3p, hsa-miR-367-3p, hsa-miR-3671, hsa-miR-3677-5p, hsa-miR-3679-3p, hsa-miR-3680-3p, hsa-miR-3681-3p, hsa-miR-3681-5p, hsa-miR-3684,
hsa-miR-3685, hsa-miR-3686, hsa-miR-3689a-3p, hsa-miR-3689b-3p, hsa-miR-3689c, hsa-miR-3689d, hsa-miR-369-3p, hsa-miR-3690, hsa-miR-3691-3p, hsa-miR-3691-5p, hsa-miR-3692-3p, hsa-miR-370-5p, hsa-miR-3714, hsa-miR-371a-5p, hsa-miR-371b-3p, hsa-miR-372-3p, hsa-miR-373-3p, hsa-miR-374a-5p, hsa-miR-374b-3p, hsa-miR-374b-5p, hsa-miR-374c-3p, hsa-miR-375-3p, hsa-miR-376a-3p, hsa-miR-376b-3p, hsa-miR-376c-3p,
hsa-miR-377-3p, hsa-miR-377-5p, hsa-miR-378a-3p, hsa-miR-378a-5p, hsa-miR-378b, hsa-miR-378c, hsa-miR-378d, hsa-miR-378e, hsa-miR-378f, hsa-miR-378g, hsa-miR-378h, hsa-miR-378i, hsa-miR-379-5p, hsa-miR-383-3p, hsa-miR-383-5p, hsa-miR-384, hsa-miR-3911, hsa-miR-3912-5p, hsa-miR-3913-5p, hsa-miR-3914, hsa-miR-3919, hsa-miR-3922-5p, hsa-miR-3924, hsa-miR-3925-5p, hsa-miR-3926,
hsa-miR-3927-3p, hsa-miR-3928-3p, hsa-miR-3934-3p, hsa-miR-3934-5p, hsa-miR-3935, hsa-miR-3941, hsa-miR-3943, hsa-miR-3944-3p, hsa-miR-3972, hsa-miR-3973, hsa-miR-3976, hsa-miR-409-3p, hsa-miR-410-3p, hsa-miR-422a, hsa-miR-423-3p, hsa-miR-423-5p, hsa-miR-424-5p, hsa-miR-4251, hsa-miR-4252, hsa-miR-4257, hsa-miR-4258, hsa-miR-4260, hsa-miR-4261, hsa-miR-4262, hsa-miR-4263,
hsa-miR-4266, hsa-miR-4267, hsa-miR-4268, hsa-miR-4270, hsa-miR-4271, hsa-miR-4275, hsa-miR-4279, hsa-miR-4282, hsa-miR-4284, hsa-miR-4286, hsa-miR-4289, hsa-miR-429, hsa-miR-4290, hsa-miR-4291, hsa-miR-4292, hsa-miR-4294, hsa-miR-4295, hsa-miR-4301, hsa-miR-4306, hsa-miR-4307, hsa-miR-4308, hsa-miR-4309, hsa-miR-431-5p, hsa-miR-4310, hsa-miR-4313,
hsa-miR-432-3p, hsa-miR-432-5p, hsa-miR-4323, hsa-miR-4324, hsa-miR-4328, hsa-miR-433-3p, hsa-miR-4330, hsa-miR-4424, hsa-miR-4426, hsa-miR-4427, hsa-miR-4429, hsa-miR-4433a-3p, hsa-miR-4433b-3p, hsa-miR-4434, hsa-miR-4436a, hsa-miR-4436b-3p, hsa-miR-4436b-5p, hsa-miR-4438, hsa-miR-4441, hsa-miR-4442, hsa-miR-4446-5p, hsa-miR-4447, hsa-miR-4450, hsa-miR-4452, hsa-miR-4454,
hsa-miR-4455, hsa-miR-4458, hsa-miR-4460, hsa-miR-4463, hsa-miR-4469, hsa-miR-4471, hsa-miR-4472, hsa-miR-4477a, hsa-miR-4481, hsa-miR-4483, hsa-miR-4485-5p, hsa-miR-4486, hsa-miR-4487, hsa-miR-4497, hsa-miR-449a, hsa-miR-449b-5p, hsa-miR-4500, hsa-miR-4509, hsa-miR-450a-1-3p, hsa-miR-450b-5p, hsa-miR-4510, hsa-miR-4516, hsa-miR-4518, hsa-miR-451a, hsa-miR-451b,
hsa-miR-452-3p, hsa-miR-452-5p, hsa-miR-4524a-5p, hsa-miR-4524b-5p, hsa-miR-4525, hsa-miR-4526, hsa-miR-4539, hsa-miR-454-3p, hsa-miR-454-5p, hsa-miR-455-3p, hsa-miR-4632-3p, hsa-miR-4632-5p, hsa-miR-4635, hsa-miR-4638-5p, hsa-miR-4643, hsa-miR-4644, hsa-miR-4645-5p, hsa-miR-4647, hsa-miR-4649-5p, hsa-miR-4650-5p, hsa-miR-4651, hsa-miR-4659a-3p, hsa-miR-4659b-3p, hsa-miR-466, hsa-miR-4662b,
hsa-miR-4664-5p, hsa-miR-4665-5p, hsa-miR-4667-5p, hsa-miR-4668-5p, hsa-miR-4670-3p, hsa-miR-4671-3p, hsa-miR-4673, hsa-miR-4680-3p, hsa-miR-4682, hsa-miR-4685-5p, hsa-miR-4689, hsa-miR-4690-3p, hsa-miR-4691-5p, hsa-miR-4693-3p, hsa-miR-4695-5p, hsa-miR-4698, hsa-miR-4699-3p, hsa-miR-4700-5p, hsa-miR-4705, hsa-miR-4707-3p, hsa-miR-4708-3p, hsa-miR-4710, hsa-miR-4711-3p, hsa-miR-4713-5p, hsa-miR-4716-3p,
hsa-miR-4719, hsa-miR-4722-3p, hsa-miR-4722-5p, hsa-miR-4723-3p, hsa-miR-4723-5p, hsa-miR-4724-5p, hsa-miR-4725-3p, hsa-miR-4727-3p, hsa-miR-4727-5p, hsa-miR-4728-3p, hsa-miR-4728-5p, hsa-miR-4729, hsa-miR-4731-5p, hsa-miR-4732-5p, hsa-miR-4733-3p, hsa-miR-4735-3p, hsa-miR-4735-5p, hsa-miR-4736, hsa-miR-4739, hsa-miR-4742-5p, hsa-miR-4744, hsa-miR-4745-5p, hsa-miR-4747-5p, hsa-miR-4750-5p, hsa-miR-4755-5p,
hsa-miR-4756-3p, hsa-miR-4756-5p, hsa-miR-4757-5p, hsa-miR-4760-3p, hsa-miR-4762-3p, hsa-miR-4763-3p, hsa-miR-4764-3p, hsa-miR-4764-5p, hsa-miR-4768-3p, hsa-miR-4768-5p, hsa-miR-4769-3p, hsa-miR-4772-3p, hsa-miR-4776-5p, hsa-miR-4778-3p, hsa-miR-4779, hsa-miR-4780, hsa-miR-4784, hsa-miR-4785, hsa-miR-4786-5p, hsa-miR-4789-3p, hsa-miR-4789-5p, hsa-miR-4793-3p, hsa-miR-4793-5p, hsa-miR-4795-5p, hsa-miR-4796-3p,
hsa-miR-4798-5p, hsa-miR-4799-5p, hsa-miR-484, hsa-miR-486-3p, hsa-miR-487b-3p, hsa-miR-490-3p, hsa-miR-491-5p, hsa-miR-494-3p, hsa-miR-495-3p, hsa-miR-497-5p, hsa-miR-499a-3p, hsa-miR-499b-3p, hsa-miR-5000-3p, hsa-miR-5001-3p, hsa-miR-5003-3p, hsa-miR-5003-5p, hsa-miR-5004-3p, hsa-miR-5006-3p, hsa-miR-5009-5p, hsa-miR-500a-3p, hsa-miR-500b-5p, hsa-miR-501-5p, hsa-miR-5010-3p, hsa-miR-5010-5p, hsa-miR-5011-5p,
hsa-miR-503-3p, hsa-miR-503-5p, hsa-miR-504-5p, hsa-miR-505-3p, hsa-miR-506-5p, hsa-miR-507, hsa-miR-508-3p, hsa-miR-508-5p, hsa-miR-5088-3p, hsa-miR-5089-5p, hsa-miR-5093, hsa-miR-510-3p, hsa-miR-510-5p, hsa-miR-5100, hsa-miR-511-3p, hsa-miR-512-3p, hsa-miR-513a-3p, hsa-miR-513a-5p, hsa-miR-513b-3p, hsa-miR-513b-5p, hsa-miR-513c-3p, hsa-miR-516a-3p, hsa-miR-5186, hsa-miR-5187-3p, hsa-miR-5189-3p,
hsa-miR-5189-5p, hsa-miR-518a-5p, hsa-miR-5192, hsa-miR-5193, hsa-miR-5196-3p, hsa-miR-5196-5p, hsa-miR-519a-3p, hsa-miR-519b-3p, hsa-miR-519c-3p, hsa-miR-519d-3p, hsa-miR-519d-5p, hsa-miR-520a-3p, hsa-miR-520b-3p, hsa-miR-520c-3p, hsa-miR-520d-3p, hsa-miR-520d-5p, hsa-miR-520e-3p, hsa-miR-520f-3p, hsa-miR-520g-3p, hsa-miR-520h, hsa-miR-524-5p, hsa-miR-526b-3p, hsa-miR-526b-5p, hsa-miR-527, hsa-miR-532-3p,
hsa-miR-542-3p, hsa-miR-543, hsa-miR-544b, hsa-miR-545-3p, hsa-miR-545-5p, hsa-miR-548a-3p, hsa-miR-548a-5p, hsa-miR-548aa, hsa-miR-548ab, hsa-miR-548ac, hsa-miR-548ad-5p, hsa-miR-548ae-3p, hsa-miR-548ae-5p, hsa-miR-548ah-3p, hsa-miR-548ah-5p, hsa-miR-548aj-3p, hsa-miR-548aj-5p, hsa-miR-548ak, hsa-miR-548am-3p, hsa-miR-548am-5p, hsa-miR-548an, hsa-miR-548ap-3p, hsa-miR-548ap-5p, hsa-miR-548aq-3p, hsa-miR-548aq-5p,
hsa-miR-548ar-3p, hsa-miR-548ar-5p, hsa-miR-548as-5p, hsa-miR-548au-3p, hsa-miR-548au-5p, hsa-miR-548av-3p, hsa-miR-548av-5p, hsa-miR-548aw, hsa-miR-548ay-5p, hsa-miR-548az-3p, hsa-miR-548b-5p, hsa-miR-548bb-3p, hsa-miR-548bb-5p, hsa-miR-548c-3p, hsa-miR-548c-5p, hsa-miR-548d-3p, hsa-miR-548d-5p, hsa-miR-548e-3p, hsa-miR-548f-3p, hsa-miR-548f-5p, hsa-miR-548g-5p, hsa-miR-548h-3p, hsa-miR-548h-5p, hsa-miR-548i, hsa-miR-548j-3p,
hsa-miR-548j-5p, hsa-miR-548k, hsa-miR-548l, hsa-miR-548o-5p, hsa-miR-548p, hsa-miR-548s, hsa-miR-548t-3p, hsa-miR-548u, hsa-miR-548w, hsa-miR-548x-3p, hsa-miR-548x-5p, hsa-miR-548y, hsa-miR-548z, hsa-miR-549a-3p, hsa-miR-551b-5p, hsa-miR-557, hsa-miR-5572, hsa-miR-5580-3p, hsa-miR-5580-5p, hsa-miR-5584-5p, hsa-miR-5585-3p, hsa-miR-5586-5p, hsa-miR-5589-3p, hsa-miR-5589-5p, hsa-miR-559,
hsa-miR-5590-3p, hsa-miR-562, hsa-miR-567, hsa-miR-568, hsa-miR-5682, hsa-miR-5684, hsa-miR-5685, hsa-miR-5688, hsa-miR-5692a, hsa-miR-5692b, hsa-miR-5692c, hsa-miR-5694, hsa-miR-5695, hsa-miR-5697, hsa-miR-5698, hsa-miR-5699-5p, hsa-miR-570-3p, hsa-miR-5703, hsa-miR-571, hsa-miR-572, hsa-miR-573, hsa-miR-574-3p, hsa-miR-574-5p, hsa-miR-576-5p, hsa-miR-577,
hsa-miR-578, hsa-miR-582-5p, hsa-miR-583, hsa-miR-587, hsa-miR-589-3p, hsa-miR-590-5p, hsa-miR-591, hsa-miR-595, hsa-miR-598-5p, hsa-miR-600, hsa-miR-603, hsa-miR-604, hsa-miR-607, hsa-miR-6072, hsa-miR-6074, hsa-miR-6077, hsa-miR-6079, hsa-miR-608, hsa-miR-6080, hsa-miR-6081, hsa-miR-6083, hsa-miR-6086, hsa-miR-612, hsa-miR-6127, hsa-miR-6129,
hsa-miR-6130, hsa-miR-6133, hsa-miR-6134, hsa-miR-615-3p, hsa-miR-619-3p, hsa-miR-619-5p, hsa-miR-623, hsa-miR-624-3p, hsa-miR-624-5p, hsa-miR-625-5p, hsa-miR-627-3p, hsa-miR-631, hsa-miR-633, hsa-miR-637, hsa-miR-640, hsa-miR-642a-3p, hsa-miR-642a-5p, hsa-miR-642b-3p, hsa-miR-642b-5p, hsa-miR-646, hsa-miR-647, hsa-miR-648, hsa-miR-6499-3p, hsa-miR-650, hsa-miR-6502-3p,
hsa-miR-6504-3p, hsa-miR-6505-5p, hsa-miR-6506-5p, hsa-miR-6507-5p, hsa-miR-6509-3p, hsa-miR-6511a-3p, hsa-miR-6511a-5p, hsa-miR-6511b-3p, hsa-miR-6512-3p, hsa-miR-6513-5p, hsa-miR-6514-3p, hsa-miR-6515-3p, hsa-miR-6515-5p, hsa-miR-6516-3p, hsa-miR-6516-5p, hsa-miR-652-3p, hsa-miR-652-5p, hsa-miR-659-5p, hsa-miR-660-3p, hsa-miR-661, hsa-miR-663a, hsa-miR-664a-3p, hsa-miR-670-3p, hsa-miR-670-5p, hsa-miR-671-5p,
hsa-miR-6715a-3p, hsa-miR-6715b-3p, hsa-miR-6716-5p, hsa-miR-6720-5p, hsa-miR-6721-5p, hsa-miR-6727-3p, hsa-miR-6729-5p, hsa-miR-6732-3p, hsa-miR-6733-3p, hsa-miR-6733-5p, hsa-miR-6735-5p, hsa-miR-6736-3p, hsa-miR-6737-5p, hsa-miR-6738-3p, hsa-miR-6739-5p, hsa-miR-6740-5p, hsa-miR-6741-3p, hsa-miR-6742-5p, hsa-miR-6744-3p, hsa-miR-6745, hsa-miR-6747-3p, hsa-miR-6747-5p, hsa-miR-6748-5p, hsa-miR-6749-3p, hsa-miR-675-3p,
hsa-miR-675-5p, hsa-miR-6750-5p, hsa-miR-6751-5p, hsa-miR-6752-5p, hsa-miR-6753-5p, hsa-miR-6754-5p, hsa-miR-6756-3p, hsa-miR-6756-5p, hsa-miR-6757-3p, hsa-miR-6758-5p, hsa-miR-6759-5p, hsa-miR-6760-5p, hsa-miR-6761-5p, hsa-miR-6762-3p, hsa-miR-6766-5p, hsa-miR-6768-5p, hsa-miR-6769a-3p, hsa-miR-6769a-5p, hsa-miR-6769b-3p, hsa-miR-6769b-5p, hsa-miR-6770-5p, hsa-miR-6778-3p, hsa-miR-6779-5p, hsa-miR-6780a-3p, hsa-miR-6780a-5p,
hsa-miR-6780b-3p, hsa-miR-6780b-5p, hsa-miR-6781-5p, hsa-miR-6785-5p, hsa-miR-6788-5p, hsa-miR-6789-3p, hsa-miR-6790-3p, hsa-miR-6791-3p, hsa-miR-6791-5p, hsa-miR-6792-3p, hsa-miR-6793-3p, hsa-miR-6793-5p, hsa-miR-6794-5p, hsa-miR-6795-3p, hsa-miR-6796-5p, hsa-miR-6797-5p, hsa-miR-6798-5p, hsa-miR-6799-5p, hsa-miR-6800-5p, hsa-miR-6801-3p, hsa-miR-6802-5p, hsa-miR-6803-5p, hsa-miR-6807-5p, hsa-miR-6808-5p, hsa-miR-6809-5p,
hsa-miR-6810-3p, hsa-miR-6811-3p, hsa-miR-6812-5p, hsa-miR-6814-3p, hsa-miR-6814-5p, hsa-miR-6815-3p, hsa-miR-6815-5p, hsa-miR-6817-3p, hsa-miR-6817-5p, hsa-miR-6818-5p, hsa-miR-6819-5p, hsa-miR-6821-3p, hsa-miR-6822-5p, hsa-miR-6826-3p, hsa-miR-6828-5p, hsa-miR-6829-3p, hsa-miR-6831-5p, hsa-miR-6832-3p, hsa-miR-6832-5p, hsa-miR-6833-3p, hsa-miR-6834-3p, hsa-miR-6834-5p, hsa-miR-6835-3p, hsa-miR-6837-5p, hsa-miR-6838-5p,
hsa-miR-6842-3p, hsa-miR-6843-3p, hsa-miR-6845-3p, hsa-miR-6848-3p, hsa-miR-6849-3p, hsa-miR-6849-5p, hsa-miR-6851-5p, hsa-miR-6853-3p, hsa-miR-6855-5p, hsa-miR-6856-5p, hsa-miR-6858-3p, hsa-miR-6858-5p, hsa-miR-6860, hsa-miR-6865-3p, hsa-miR-6865-5p, hsa-miR-6867-5p, hsa-miR-6868-3p, hsa-miR-6870-3p, hsa-miR-6870-5p, hsa-miR-6871-3p, hsa-miR-6871-5p, hsa-miR-6872-3p, hsa-miR-6872-5p, hsa-miR-6873-3p, hsa-miR-6873-5p,
hsa-miR-6875-3p, hsa-miR-6875-5p, hsa-miR-6877-5p, hsa-miR-6878-3p, hsa-miR-6878-5p, hsa-miR-6879-5p, hsa-miR-6880-5p, hsa-miR-6881-3p, hsa-miR-6883-5p, hsa-miR-6886-5p, hsa-miR-6887-3p, hsa-miR-6890-3p, hsa-miR-6891-3p, hsa-miR-6892-3p, hsa-miR-6893-5p, hsa-miR-6894-5p, hsa-miR-7-1-3p, hsa-miR-7-2-3p, hsa-miR-7-5p, hsa-miR-708-3p, hsa-miR-7106-5p, hsa-miR-7109-3p, hsa-miR-7109-5p, hsa-miR-7110-3p, hsa-miR-7111-3p,
hsa-miR-7111-5p, hsa-miR-7112-5p, hsa-miR-7113-5p, hsa-miR-7150, hsa-miR-7151-3p, hsa-miR-7152-5p, hsa-miR-7154-3p, hsa-miR-7154-5p, hsa-miR-7155-5p, hsa-miR-7157-5p, hsa-miR-7161-5p, hsa-miR-718, hsa-miR-744-5p, hsa-miR-7515, hsa-miR-759, hsa-miR-764, hsa-miR-765, hsa-miR-766-3p, hsa-miR-766-5p, hsa-miR-767-5p, hsa-miR-769-3p, hsa-miR-769-5p, hsa-miR-7703, hsa-miR-7843-5p, hsa-miR-7847-3p,
hsa-miR-7850-5p, hsa-miR-7851-3p, hsa-miR-7854-3p, hsa-miR-7856-5p, hsa-miR-802, hsa-miR-8052, hsa-miR-8054, hsa-miR-8058, hsa-miR-8059, hsa-miR-8060, hsa-miR-8063, hsa-miR-8068, hsa-miR-8071, hsa-miR-8075, hsa-miR-8084, hsa-miR-8089, hsa-miR-8485, hsa-miR-873-5p, hsa-miR-877-3p, hsa-miR-887-3p, hsa-miR-887-5p, hsa-miR-890, hsa-miR-891b, hsa-miR-892c-5p, hsa-miR-9-5p,
hsa-miR-92a-1-5p, hsa-miR-92a-3p, hsa-miR-92b-3p, hsa-miR-93-5p, hsa-miR-935, hsa-miR-936, hsa-miR-937-3p, hsa-miR-939-3p, hsa-miR-940, hsa-miR-942-3p, hsa-miR-95-5p, hsa-miR-9500, hsa-miR-96-3p, hsa-miR-96-5p, hsa-miR-98-5p
